Gene set: abnormality of the frontal sinuses
Species: Homo sapiens
Database: Harmonizome dataset HPO Gene-Disease Associations
Link: http://compbio.charite.de/hpoweb/showterm?id=HP:0002687
Set type: phenotype
Association: gene-phenotype associations by mapping disease genes to disease phenotypes
Measurement: association by data aggregation

Genes (12):
- AGA (aspartylglucosaminidase)
- ALX3 (ALX homeobox 3)
- ATRX (ATRX chromatin remodeler)
- COL11A1 (collagen type XI alpha 1 chain)
- CTSK (cathepsin K)
- DLX3 (distal-less homeobox 3)
- DNAI1 (dynein axonemal intermediate chain 1)
- FLNA (filamin A)
- KCNJ2 (potassium inwardly rectifying channel subfamily J member 2)
- NOTCH2 (notch receptor 2)
- RUNX2 (RUNX family transcription factor 2)
- TRIM37 (tripartite motif containing 37)
